# KB-1471A8.2 (DEPTOR antisense RNA 1)

Organism: Homo sapiens
Source: LncTarD

Negatively regulated targets (1):
- CDK4 (cyclin dependent kinase 4): Ovarian cancer, cell proliferation(-);cell migration(-);cell invasion(-);chemosensitivity(-);apoptosis process(+); PMID 30892073
